Organism: Nakaseomyces glabratus CBS 138
Source: Gene Ontology annotations
Aspect: biological process
Evidence codes: IMP mutant phenotype

Genes annotated directly (2):
- YKU70 (ATP-dependent DNA helicase YKU70): acts upstream of or within, IMP PMID:18836091
- YKU80 (ATP-dependent DNA helicase YKU80): acts upstream of or within, IMP PMID:18836091

GO term: double-strand break repair via nonhomologous end joining
The repair of a double-strand break in DNA in which the two broken ends are rejoined with little or no sequence complementarity. Information at the DNA ends may be lost due to the modification of broken DNA ends. This term covers instances of separate pathways, called classical (or canonical) and alternative nonhomologous end joining (C-NHEJ and A-NHEJ). These in turn may further branch into sub-pathways, but evidence is still unclear.
Identifier: GO:0006303
Synonyms: NHEJ
Parent terms: is a double-strand break repair
